Disease: congenital generalized lipodystrophy type 3
Species: Xenopus laevis
Database: Alliance of Genome Resources disease annotations
Description: A congenital generalized lipodystrophy that has material basis in an autosomal recessive mutation of CAV1 on chromosome 7q31.2.
Identifier: DOID:0111137
Synonyms: Berardinelli-Seip Congenital Lipodystrophy, Type 3; BSCL3; CGL3
Parent terms: is a congenital generalized lipodystrophy
Evidence codes: IEA electronic annotation

Associated genes (2):
- cav1.S (caveolin 1 S homeolog): implicated via orthology, IEA based on CAV1 (Hsa)
- cav1.L (caveolin 1 L homeolog): implicated via orthology, IEA based on CAV1 (Hsa)
